GO term: hydroperoxy icosatetraenoate isomerase activity
Species: Bos taurus
Database: Gene Ontology annotations
Description: A hydroperoxy icosatetraenoate = a hydroxy epoxy icosatrienoate.
Identifier: GO:0106255
Parent terms: is a intramolecular hydroxytransferase activity
Aspect: molecular function
Evidence codes: IBA biological aspect of ancestor; IEA electronic annotation

Genes annotated directly (2):
- ALOXE3 (arachidonate lipoxygenase 3): enables, IBA; IEA
- ALOX15 (arachidonate 15-lipoxygenase): enables, IEA
